Transcription factor: RXRA (retinoid X receptor alpha)
Species: Homo sapiens
Database: ChEA3 tissue library, ovary
Content: genes co-expressed with the factor in samples of this tissue

Co-expressed genes (300):
LRP5, GLYCTK, IGFALS, NOTCH1, LDHD, PCNX3, STAB1, VPS51, FURIN, HAGH, WDR24, POR, GPT, MED16, ARHGEF10L, LRPAP1, KDM4B, ALDH4A1, HGFAC, FCGR2A, A1BG, PKD1P1, ANAPC2, CTC1, SARDH,
TKFC, CYP27A1, LRP3, TNFRSF1A, GAK, NAA60, ADAMTS13, SLC38A3, PREX1, FTCD, TFR2, AGXT, DNAJC5, MAT1A, NPEPL1, SERPINF2, INTS1, HAAO, RNPEPL1, SCAP, MAPK9, VTN, ADAMTSL2, TOLLIP, AHSG,
SLC25A47, DTX1, CROCCP2, ATP13A1, SLC35C1, CYP2E1, TTYH3, TSC2, GRK2, FBXL14, GATD3, PLXND1, KLHL21, ASL, NACC2, CDHR5, CSKMT, STARD10, MIB2, MXD4, ACACB, TMPRSS6, C8G, FOXO3B, SNHG33,
F2, CYP2D6, CTBP1, HPX, SLC13A5, ITIH1, AGT, ZNF710, ZNF75A, CSK, ITIH4, CORO7, RBM14-RBM4, CYP8B1, ABCA2, SELENOO, LZTR1, PGLYRP2, LRP1, RP11-162P23.2, TNRC18, RP13-1032I1.10, ALDOB, AMBP, CTDSP1,
PNPLA6, DBH, APOC3, MAMDC4, CDC5L, MST1P2, CORO1B, ADCY9, RUSF1, E4F1, RPTOR, TST, ADH1A, SLC16A13, ANGPTL6, PIGQ, OPLAH, ASGR1, ECI1, ADGRA2, LLGL1, ABCC6, SLC26A1, APOB, NRROS,
VEGFB, WFS1, UNKL, EHMT1, TYMP, SHANK3, PKD1P6, HYAL1, MSRB1, JMJD4, PARP10, HCFC1, HSD17B6, CCM2, APOA2, UGT1A4, RP4-583P15.15, RBP4, D2HGDH, RNH1, NCOR2, KHK, SBF1, GCGR, SLCO2B1,
SLC27A5, PROC, NHERF2, TBC1D22A, PGAP6, SLC22A7, CYBC1, ITIH3, SGSH, F12, DNAAF5, PC, SERPINA6, AHDC1, APOA5, SERPINA1, INS-IGF2, CD5L, HAMP, MEGF6, LCAT, NEURL4, TTR, AMDHD2, AKT1,
ADCY7, FGL1, FGG, APOH, RBP5, ADAMTS10, TELO2, ARVCF, LRRC3, XAB2, CLEC4G, KIAA2013, FAAP100, DGCR2, SERPINA11, RP11-1212A22.1, ADH1C, HDAC10, IRF2BPL, CAMKK2, CNNM3, ALB, ACTR1B, ORM1, SDF2L1,
RAB43, ASGR2, ZSCAN25, F10, WDR13, DPP9, GC, ULK1, ZNF618, CICP14, PHRF1, ASPDH, CTD-2192J16.24, SLC12A7, SLC22A1, ACADS, APOE, ITGB2, SCAND3, CYP2A6, NGFR, PTPN23, VASH1, AP2A2, KNG1,
PGAP3, CCS, TAT, CLCN7, EFEMP2, CLDN5, HNRNPA1L3, FOXK1, WDR74, ACOX2, TNK2, SETD1B, GTPBP6, GPER1, MAPK8IP3, PPP6R2, TCEA2, AMN, FZR1, EPHB4, FCGRT, GDF2, MYO9B, REEP6, VASN,
CYP4A11, SLC2A2, ESRRA, FGA, NELFB, PRMT2IP, LBP, ABTB1, MGRN1, KMT2D, HDAC4, RAB40C, MAU2, DGKQ, TMEM176B, TPPP, BHMT2, ZER1, DAB2IP, ASPNAT, ADH1B, SHC2, SLC6A1, SERPINA3, FAM20C,
ASPG, TYK2, HDAC5, SH3TC1, TNFRSF14, TMEM175, NEU4, RAB11B, ABHD8, SLC38A10, ARHGEF17, AC016739.2, VWF, TMC5, ABAT, TF, SEMA4C, INSR, GET4, ADH4, GMPPB, CIAO3, F7, CD276, ARRDC1
